# Down In Laminb1 Over

Organism: Homo sapiens
Source: Enrichr library Enrichr Users Contributed Lists 2020
Set type: gene lists contributed by users
Resource: https://maayanlab.cloud/Enrichr

Genes (545):
VRK1, SREBF1, VMP1, SURF2, KHK, DDRGK1, EBAG9, COQ10A, GFM2, ATP9A, NT5M, GPAM, GET4, RALGAPA2, LRIF1, CDKN1A, MEGF9, RAD9B, FXYD5, PCDHB15, RBM3, IL15RA, CHFR, ABHD13, STK35,
TRIM2, XPO5, SPARC, ZBTB18, FRMD6, FIBP, LY6H, RCOR3, SELENBP1, NFKBIE, RAP1GDS1, HDGFL2, TBCE, LSM12, CTAGE1, ARHGEF2, RANGRF, DHRS4, WDR3, METTL18, NOXO1, ZDHHC23, FUS, SNX16, CSNK1E,
DENND4B, POMGNT2, UACA, MAP3K11, EML4, B3GNT2, ATF7, CCDC93, NBEA, NRDE2, APC, RCCD1, TMEM8B, RNF44, GEMIN5, SYNCRIP, KCNN2, EVA1C, RPS6KB2, ARRB2, ATP10A, BCORL1, MTA3, MAST3, TBC1D8B,
TTPA, SMIM19, TRABD, TIRAP, DHRS4L2, NUDT13, TOM1L2, ETV3, RAMP2, EVL, KAT5, EDIL3, PRKG1, TCF3, EDA2R, IFT25, MTRR, AKTIP, TFG, ZBTB21, DNAJC30, NXT2, KANSL1, ARHGAP21, ATP8A1,
AIRN, LMTK1, IKBIP, CLTA, SENP5, NDC80, SNORD35B, CDK11B, ILF3, RECK, AKT1S1, TCAF2, LDB1, SEMA4A, ARID4B, NOL8, USE1, ASTN1, LMO3, TTC19, TTC12, MDN1, MTG2, TCAF2C, ADGRL3,
ASPHD2, ZMYND11, HNRNPCL2, PLSCR3, PICALM, SRCIN1, MKNK1, ATP2A2, DPH3, FAM110B, ASPM, RAD52, SRSF11, PCDH9, PATL1, HPS4, MPI, SDR42E1, MAVS, TSPAN4, REPIN1, ENOX1, PSMG1, STARD13, PGGT1B,
SPAG1, ORC2, PLA2G4A, THOC6, STAG2, PLP1, IL34, TTC21B, SH2B3, KLHDC3, TRIM24, TMEM14A, TK2, TCF7L2, CUEDC2, VEGFA, PEX3, CCDC122, TULP4, NPR2, FCHO1, GON7, ARFGAP3, SLC39A11, TRAPPC8,
KCNMA1, CLDN10, PHF21B, ULBP2, LRMDA, TPX2, TRUB2, WAPL, KAZALD1, CLPX, CYLD, ZBTB40, NIN, FBXO7, SON, ST6GALNAC6, NLGN1, BAG6, FAM219A, LONRF1, MPP7, MOAP1, VASP, DCTN1, PAXBP1,
NRBP1, KIF18A, ASTN2, CERS1, DHRS4L1, NMI, SRRT, ACOX3, SLC46A3, PRKAB1, URGCP, NUDT14, LRCH4, FBLN1, UPP1, ASPH, MBD4, CWF19L1, GAB2, FANCI, FAM13C, RNF144A, TFPI, CTAGE8, MYO18A,
PCNT, CDKN3, CDKL2, PRUNE1, RNPC3, RETREG2, ULBP3, USP15, VRK2, CAPN15, N4BP2, TMCO1, ZFPM1, AGAP1, THYN1, DCTN4, MAP3K4, NRXN1, TRAFD1, HNRNPC, EIF4ENIF1, GNE, SCN3B, BTBD3, PDE3B,
VAMP4, SUCO, TOP3A, SUN1, CNTN4, MED15, MOSPD1, KCMF1, NFAT5, STXBP2, H6PD, BICD1, NPHP1, ARID5A, TPTEP2-CSNK1E, KANSL2, UCMA, SZRD1, CASR, NAT14, GPR173, GLRB, SMTN, POLM, TZMP1,
AGRP, CFLAR, NCAPG2, ECE2, CTAGE6, ABCA5, PIGA, ANKRD26, CUX1, CGREF1, MFRP, UVSSA, C8orf44-SGK3, NF2, CLIP4, CHKB, MTRF1L, ABCG2, RNF170, SCYL2, CACNB1, DPH3P1, DEF8, RIIAD1, LRCH3,
LIN7B, TRIM3, AP1G1, LRRCC1, PEX12, BCLAF1, WAC, UBE2V2, MYADM, FAM20B, MSANTD3-TMEFF1, EHMT1, MELK, COP1, HMG20B, CDK11A, BTRC, SNX21, ITGA3, SHROOM2, FAABTP, DMD, CWC22, CDC34, CIZ1,
NTM, OARD1, SH2B2, PLA2G6, MADD, PPP2R2C, CCDC141, PPCDC, INTS6L, FASTKD3, CTAGE9, NEMP2, CIRBP, GRIA2, SPRY1, CHAC2, AAR2, TMTC1, TUBE1, RFX2, SGK3, ULBP1, CALCRL, OGT, ZMYND8,
PATZ1, RAB28, HNRNPCL1, SAMHD1, TOX3, KEAP1, NLRC5, MEDAG, TTC39A, RFFL, MED12L, SLITRK2, OBSL1, TTBK2, DBNDD1, MIER1, LRRC56, ADAMTSL4, DPCD, ARL6, PDS5B, FBRS, NPRL3, DISP1, EIF4E2,
MOSPD3, CSTF2, CENPM, GALNT6, LRRC8D, WDR20, CTAGE4, GNA12, TRIT1, PHLPP2, RTKN, UBR3, CDCA7L, PBRM1, SLC30A4, CPNE1, GSK3B, MEIS2, CTAGE15, NELFB, ACAP3, SRBD1, ALKBH4, SLC44A2, APLF,
BIVM, TCF4, ARHGEF40, ANKRD13D, CDCA2, SLC9D1, BRPF3, GTF2IRD1, MEN1, POU6F1, CBS, GAB4, PBX1, CNOT4, FHIT, EVI2A, PREPL, SLC43A2, SYNJ1, PARP12, TRIP10, AGBL3, UBE2T, ZFPL1, ATG13,
SEC24A, FBXW5, RPAP1, PHTF1, MIDN, SLC25A44, DNM2, PCDHB14, FN1, SH2D5, XIST, KCNK10, KLHL22, HNRNPCL4, OXSR1, RBMS1, P3H2, UNC5C, ADHFE1, CANT1, FAM178B, TRIQK, ZBTB34, C2CD5, SOWAHC,
GOPC, ANAPC10, DPF2, TARS2, ENKUR, ATP10B, ANO3, TRA2B, SCAF4, LRRC57, TCERG1, ETFRF1, TMPPE, CYB5R4, ANKRD34C, CNTN2, AMOT, ZBTB37, IKBKB, CRLF2, TMEFF1, SEMA4G, ZBED3, MINDY4, GCHFR,
ACBD5, RASAL2, DAZAP1, RHBDL2, NSD3, ZSCAN2, MEF2D, PCDH7, SNX12, ZBTB20, SLC4A3, NUP98, MAPK8, FREM2, CYB561D1, GFRA1, MANEA, ENGASE, UBE4A, RNF25, EMID1, GABRB3, CHD1L, UBE2I, MIA2,
GPATCH2, ACER3, CNIH3, SKIL, GLCCI1, NAPEPLD, PANK4, PER3, KCNIP2, SEMA4B, GALNT7, LGI2, C1QTNF5, PLXNB2, ZC3H13, IGSF21, GAS2, FAM241B, GYPC, PCMT1, CENPN, FKRP, HDAC10, DIDO1, PDE4DIP,
PCDH8, PWWP2A, PER1, WTAP, HTR3A, UBOX5, METAP1D, PIAS4, SAXO6, FOXRED1, SFTPC, LCN2, ECSIT, RRAS, FLVCR1, ITGA2, NT5DC1, RNF169, WDR19, CRLF1
